Category: Proteolysis general: inhibitor: serine
Species: Caenorhabditis elegans
Database: WormCat

Genes (30):
- Y43F8B.3 (BPTI/Kunitz inhibitor domain-containing protein)
- ZK287.4 (BPTI/Kunitz inhibitor domain-containing protein)
- K11D12.6 (BPTI/Kunitz inhibitor domain-containing protein)
- K10D3.4 (BPTI/Kunitz inhibitor domain-containing protein)
- cri-2 (Putative metalloproteinase inhibitor tag-225)
- C49H3.16 (BPTI/Kunitz inhibitor domain-containing protein)
- K11D12.13 (BPTI/Kunitz inhibitor domain-containing protein)
- K11D12.11 (BPTI/Kunitz inhibitor domain-containing protein)
- srp-3 (Serpin domain-containing protein)
- C34F6.1 (BPTI/Kunitz inhibitor domain-containing protein)
- E01G6.1 (BPTI/Kunitz inhibitor domain-containing protein)
- Y49G5A.1 (BPTI/Kunitz inhibitor domain-containing protein)
- F32D8.7 (BPTI/Kunitz inhibitor domain-containing protein)
- F29G6.1 (Kazal-like domain-containing protein)
- W05B2.2 (BPTI/Kunitz inhibitor domain-containing protein)
- srp-8 (Serpin domain-containing protein)
- srp-2 (Serpin domain-containing protein)
- srp-7 (Serpin domain-containing protein)
- srp-6 (Serpin domain-containing protein)
- K11D12.7 (BPTI/Kunitz inhibitor domain-containing protein)
- ZC84.6 (BPTI/Kunitz inhibitor domain-containing protein)
- Y55F3BR.2 (BPTI/Kunitz inhibitor domain-containing protein;EB domain-containing protein)
- Y57E12AR.1 (BPTI/Kunitz inhibitor domain-containing protein)
- K12G11.6 (BPTI/Kunitz inhibitor domain-containing protein)
- C10G8.3 (BPTI/Kunitz inhibitor domain-containing protein)
- ZC504.1 (BPTI/Kunitz inhibitor domain-containing protein)
- C10G8.2 (BPTI/Kunitz inhibitor domain-containing protein)
- ZK813.6 (Kazal-like domain-containing protein)
- ZC84.1 (uncharacterized protein)
- srp-1 (Serpin domain-containing protein)
